microRNA set: kidney disease
Species: Mus musculus
Database: miEAA, MNDR mature

microRNAs (6):
- mmu-miR-192-5p
- mmu-miR-378a-3p
- mmu-miR-21a-5p
- mmu-miR-155-5p
- mmu-miR-16-5p
- mmu-miR-194-5p
